Organism: Danio rerio
Source: Alliance of Genome Resources disease annotations
Evidence codes: IEA electronic annotation

Associated genes (6):
- atp2a2b (ATPase sarcoplasmic/endoplasmic reticulum Ca2+ transporting 2b): implicated via orthology, IEA based on ATP2A2 (Hsa), Atp2a2 (Mmu)
- anxa1a (annexin A1a): marker via orthology, IEA based on ANXA1 (Hsa)
- anxa1b (annexin A1b): marker via orthology, IEA based on ANXA1 (Hsa)
- anxa1d (annexin A1d): marker via orthology, IEA based on ANXA1 (Hsa)
- anxa1c (annexin A1c): marker via orthology, IEA based on ANXA1 (Hsa)
- atp2a2a (ATPase sarcoplasmic/endoplasmic reticulum Ca2+ transporting 2a): implicated via orthology, IEA based on ATP2A2 (Hsa), Atp2a2 (Mmu)

Further genes annotated to more specific terms (2):
- gnpnat1 (glucosamine-phosphate N-acetyltransferase 1)
- mbtps2 (membrane-bound transcription factor peptidase, site 2)

Disease: keratosis follicularis
An autosomal dominantly inherited skin disorder characterized by warty malodorous papules that coalesce into plaques. It is caused by mutations in the ATP2A2 gene encoding SERCA2 protein, one of the SARCOPLASMIC RETICULUM CALCIUM-TRANSPORTING ATPASES. The condition is similar, clinically and histologically, to BENIGN FAMILIAL PEMPHIGUS, another autosomal dominant skin disorder. Both diseases have defective calcium pumps (CALCIUM-TRANSPORTING ATPASES) and unstable desmosomal adhesion junctions (DESMOSOMES) between KERATINOCYTES.
Identifier: DOID:2734
Synonyms: acantholytic dyskeratotic epidermal nevi; Acantholytic Dyskeratotic Epidermal Nevus; DAR; Darier's Disease; Darier disease; Dariers Disease
Parent terms: is a keratosis; is a Genetic Skin Diseases
Child terms with annotated genes: keratosis follicularis spinulosa decalvans (2)
